Organism: Homo sapiens
Source: Probes & Drugs

Targets (13):
- PF3D7_1443900: biochemical pActivity 6.54
- RORC (RAR related orphan receptor C): biochemical pActivity 5.22
- NPSR1 (neuropeptide S receptor 1): biochemical pActivity 4.9
- AMPC: biochemical pActivity 4.8
- HSP90AA1 (heat shock protein 90 alpha family class A member 1): biochemical pActivity 6.12
- MAPT (microtubule associated protein tau): biochemical pActivity 5.03
- MITF (melanocyte inducing transcription factor): cellular pActivity 4.96
- KMT2A (lysine methyltransferase 2A): biochemical pActivity 4.45
- RPL19A: biochemical pActivity 5.13
- ALDH1A1 (aldehyde dehydrogenase 1 family member A1): biochemical pActivity 4.7
- HTT (huntingtin): biochemical pActivity 4.9
- MEN1 (menin 1): biochemical pActivity 4.45
- TGR: biochemical pActivity 6.6

Compound: MLS000532223
